Organism: Homo sapiens
Source: DSigDB
Evidence: approved drug, PubChem bioassay activity

Targets (8):
- CYP2D6 (cytochrome P450 family 2 subfamily D member 6 (gene/pseudogene))
- CYP2C19 (cytochrome P450 family 2 subfamily C member 19)
- CYP51A1 (cytochrome P450 family 51 subfamily A member 1): Kd 40.0 uM
- CYP3A4 (cytochrome P450 family 3 subfamily A member 4)
- TARDBP (TAR DNA binding protein): Potency 11.2202 uM
- HSP90AA1 (heat shock protein 90 alpha family class A member 1): AC50_uM 4.687 uM
- CYP2C9 (cytochrome P450 family 2 subfamily C member 9)
- CYP1A2 (cytochrome P450 family 1 subfamily A member 2)

Compound: fluconazole
